# 15923633-Table2

Organism: Homo sapiens
Source: Harmonizome dataset GeneSigDB Published Gene Signatures
Set type: PubMedID
Association: gene-PubMedID associations by PubMedID of publication reporting gene signature
Measurement: association by data aggregation

Genes (19):
ACTC1, ASIC1, CACNA1A, CACNA1C, CCN5, CDC42EP3, CDH19, CP, CSPG4, ITGA6, KCNJ15, KYNU, NR4A2, PGF, PLXDC1, SLC2A5, SLC6A6, SNAP25, SYNJ1

Study: PMID:15923633
Link: http://genesigdb.org/genesigdb/signaturedetail.jsp?signatureId=15923633-Table2
